Organism: Mus musculus
Source: Gene Ontology annotations
Aspect: biological process
Evidence codes: IDA direct assay

Genes annotated directly (2):
- Nudt19 (nudix hydrolase 19): involved in, IDA PMID:29378847
- Nudt7 (nudix hydrolase 7): involved in, IDA PMID:29378847

Further genes annotated to more specific terms (3):
Mmut Acat1 Nudt8

GO term: propionyl-CoA metabolic process
The chemical reactions and pathways involving propionyl-CoA.
Identifier: GO:1902858
Synonyms: propionyl-CoA metabolism
Parent terms: is a fatty-acyl-CoA metabolic process
Child terms with annotated genes: propionyl-CoA catabolic process (3); propionyl-CoA biosynthetic process (1)
